microRNA set: Sltm
Species: Mus musculus
Database: miEAA, miRTarBase mature

microRNAs (3):
mmu-miR-142a-5p, mmu-miR-340-5p, mmu-miR-186-5p
